Organism: Schizosaccharomyces pombe
Source: Gene Ontology annotations
Aspect: molecular function
Evidence codes: IEA electronic annotation; ISO sequence orthology

Genes annotated directly (1):
- snz1: enables, IEA; ISO

GO term: pyridoxal 5'-phosphate synthase (glutamine hydrolysing) activity
Catalysis of the reaction: D-ribose 5-phosphate + D-glyceraldehyde 3-phosphate + L-glutamine = pyridoxal 5'-phosphate + L-glutamate + 3 H2O + phosphate. The reaction occurs in two steps: L-glutamine + H2O = L-glutamate + NH4+, and subsequently D-ribose 5-phosphate + D-glyceraldehyde 3-phosphate + NH4+ = pyridoxal 5'-phosphate + 4 H2O + phosphate.
Identifier: GO:0036381
Parent terms: is a amine-lyase activity
